Organism: Homo sapiens
Source: miEAA, NPInter mature

microRNAs (17):
hsa-miR-1197, hsa-miR-125b-5p, hsa-miR-149-3p, hsa-miR-16-1-3p, hsa-miR-3064-3p, hsa-miR-3167, hsa-miR-338-3p, hsa-miR-370-3p, hsa-miR-485-3p, hsa-miR-6504-3p, hsa-miR-665, hsa-miR-6884-5p, hsa-miR-7-2-3p, hsa-miR-876-5p, hsa-miR-9-5p, hsa-miR-93-3p, hsa-miR-96-5p

microRNA set: SLC19A1
